Structure: scolopidial dendrite
Species: Drosophila melanogaster
Database: Alliance of Genome Resources curated wild-type expression
Description: Specialized dendrite of scolopidial neuron. Its distal end is a cilium, surrounded by a scolopale and terminating in a dendritic cap.
Identifier: FBbt:00005223
Parent terms: is a dendrite; part of chordotonal neuron
Child terms with annotated genes: scolopidial cilium (8)

Genes expressed here (2):
- Fmr1 (Fragile X messenger ribonucleoprotein 1): (embryonic stage 16, immunohistochemistry) PMID:12460546; (embryonic stage 17, immunohistochemistry) PMID:12460546; 1 more
- salto (salto): (embryonic stage, in situ reporter) PMID:30601696

Further genes annotated to more specific terms (8):
- Cep164 (centrosomal protein 164)
- Cep290 (Centrosomal protein 290kDa)
- Cep89 (Centrosomal protein 89kDa)
- Girdin (girdin)
- iav (inactive)
- nompC (no mechanoreceptor potential C)
- twy (twitchy)
- Ubr3 (Ubr3 ubiquitin ligase)
